Crimean-Congo hemorrhagic fever virus strain IbAr10200: curated Gene Ontology annotations
Source: UniProt-GOA
Evidence codes: EXP inferred from experiment; IDA direct assay; IPI physical interaction; ISS sequence or structural similarity

cysteine-type deubiquitinase activity (molecular function, GO:0004843)
- L (RNA-directed RNA polymerase L): enables, EXP PMID:23345508; enables, EXP PMID:28877473; enables, EXP PMID:21228232

protein binding (molecular function, GO:0005515)
- N (Nucleoprotein): enables, IPI with UniProtKB:P20591 PMID:15047845
- L: enables, IPI with UniProtKB:P05161 PMID:21245344; enables, IPI with UniProtKB:P05161 PMID:21266548

RNA-templated viral transcription (biological process, GO:0039696)
- L: involved in, ISS

negative stranded viral RNA replication (biological process, GO:0039689)
- L: involved in, ISS

symbiont-mediated suppression of host cytoplasmic pattern recognition receptor signaling pathway via inhibition of RIG-I activity (biological process, GO:0039540)
- L: involved in, EXP PMID:21228232; involved in, EXP PMID:22072774

viral budding from Golgi membrane (biological process, GO:0046760)
- GP (Envelopment polyprotein): involved in, IDA PMID:15850490

host cell Golgi membrane (cellular component, GO:0044178)
- GP: located in, EXP PMID:17409136; located in, EXP PMID:15850490

host cell endoplasmic reticulum membrane (cellular component, GO:0044167)
- GP: located in, EXP PMID:15850490
